Disease: severe congenital neutropenia 2
Species: Drosophila melanogaster
Database: Alliance of Genome Resources disease annotations
Description: An autosomal dominant severe congenital neutropenia that has material basis in heterozygous mutation in the GFI1 gene on chromosome 1p22.1.
Identifier: DOID:0112131
Synonyms: SCN2; severe congenital neutropenia, autosomal dominant 2
Parent terms: is a autosomal dominant severe congenital neutropenia
Evidence codes: IEA electronic annotation

Associated genes (1):
- sens-2 (senseless-2): implicated via orthology, IEA based on GFI1 (Hsa)
